Phenotype: osmotic stress resistance
Species: Nakaseomyces glabratus CBS 138
Database: Candida Genome Database phenotype annotations
Description: The level of resistance to high or low osmolarity.
Identifier: APO:0000082
Synonyms: resistance to osmotic stress
Parent terms: is a resistance to chemicals
Aspect: observable

Genes whose perturbation gives this phenotype (1):
- SHO1 (osmosensor SHO1): null, haploid, classical genetics, impaired growth observed at high salt concentrations in the ATCC2001/CBS138 strain but not in the BG PMID:17616630
